Gene list: Selenocysteine Synthesis
Species: Homo sapiens
Database: Enrichr library Reactome Pathways 2024
Set type: genes taking part in a curated pathway
Resource: https://reactome.org/download-data

Genes (98):
RPS15, RPL41, RPS15A, RPS9, RPL10L, RPS24, RPS11, RPS16, RPS5, RPS29, 5S RRNA, RPL26, RPL39L, RPS27A, SARS1, RPL13A, RPL35A, EEFSEC, RPL18, RPS17, RPL8, SECISBP2, RPS23, RPL3L, 5.8S RRNA,
RPL37A, RPL37, RPL35, SEPSECS, RPL27, RPS10, RPS8, RPL27A, RPLP2, RPL3, RPL38, RPLP1, RPL5, RPL22L1, 28S RRNA, RPS21, RPS27, RPS26, RPS27L, RPL39, RPL12, RPSA, RPS4X, SEPHS2, RPL36,
RPL18A, RPS12, RPL7, RPS20, RPS4Y2, RPL9, RPS28, RPL36AL, RPL24, RPS2, PSTK, RPL11, RPL17, RPS19, RPS3, RPL7A, RPS4Y1, RPL4, UBA52, RPL28, RPL32, RPS18, RPL14, RPS3A, RPLP0,
RPL23, RPL31, RPL19, RPL30, RPL13, RPS6, 18S RRNA, RPS14, RPS25, RPL6, RPL10, RPL22, RPS7, RPL21, RPL10A, RPL34, RPL36A, RPL29, RPL23A, FAU, RPS13, RPL26L1, RPL15
